# Liberfarb syndrome

Organism: Homo sapiens
Source: GenCC gene-disease validity submissions

Genes (1):
- PISD (phosphatidylserine decarboxylase): limited (autosomal recessive, Ambry Genetics); moderate (autosomal recessive, ClinGen) PMID:16192276 PMID:20702701; strong (autosomal recessive, Labcorp Genetics (formerly Invitae)) PMID:30488656 PMID:30858161; limited (autosomal recessive, G2P); 3 more

Identifier: MONDO:0030045
